Organism: Danio rerio
Source: FishEnrichr library GO Biological Process GeneRIF Predicted zscore
Set type: genes predicted for the term from their co-expression with genes already linked to it

Genes (103):
- cdkn1bb (cyclin dependent kinase inhibitor 1Bb)
- elavl1a (ELAV like RNA binding protein 1a)
- atp2b1a (ATPase plasma membrane Ca2+ transporting 1a)
- desi2 (desumoylating isopeptidase 2)
- nipblb (NIPBL cohesin loading factor b)
- rest (RE1-silencing transcription factor)
- rap1aa (RAP1A, member of RAS oncogene family a)
- ssrp1a (structure specific recognition protein 1a)
- pnrc2 (proline-rich nuclear receptor coactivator 2)
- larp7 (La ribonucleoprotein 7, transcriptional regulator)
- tor1 (torsin family 1)
- ihhb (Indian hedgehog signaling molecule b)
- her5 (hairy-related 5)
- sox11b (SRY-box transcription factor 11b)
- prmt5 (protein arginine methyltransferase 5)
- ezh2 (enhancer of zeste 2 polycomb repressive complex 2 subunit)
- abcc6a (ATP binding cassette subfamily C member 6a)
- fbl (fibrillarin rRNA 2'-O-methyltransferase)
- smarca4a (SWI/SNF related BAF chromatin remodeling complex subunit ATPase 4a)
- pou5f3 (POU domain, class 5, transcription factor 3)
- pias4a (protein inhibitor of activated STAT, 4a)
- arf5 (ADP-ribosylation factor 5)
- ttk (ttk protein kinase)
- dhx16 (DEAH-box helicase 16)
- cfdp1 (chromatin remodeling protein CFDP1)
- sae1 (SUMO1 activating enzyme subunit 1)
- col9a1b (collagen, type IX, alpha 1b)
- pip5k1aa (phosphatidylinositol-4-phosphate 5-kinase, type I, alpha, a)
- her7 (hairy and enhancer of split related-7)
- ror2 (receptor tyrosine kinase-like orphan receptor 2)
- cxcr4a (C-X-C motif chemokine receptor 4a)
- cnot8 (CCR4-NOT transcription complex, subunit 8)
- cdt1 (chromatin licensing and DNA replication factor 1)
- cenpw (centromere protein W)
- dtl (denticleless E3 ubiquitin protein ligase adapter)
- gspt1l (G1 to S phase transition 1, like)
- sema3d (sema domain, immunoglobulin domain (Ig), short basic domain, secreted, (semaphorin) 3D)
- sox3 (SRY-box transcription factor 3)
- hdac1 (histone deacetylase 1)
- foxh1 (forkhead box H1)
- cdk9 (cyclin dependent kinase 9)
- plrg1 (pleiotropic regulator 1)
- prmt6 (protein arginine methyltransferase 6)
- sp5l (Sp5 transcription factor-like)
- bmp2b (bone morphogenetic protein 2b)
- lpar2b (lysophosphatidic acid receptor 2b)
- ryk (receptor like tyrosine kinase)
- dkc1 (dyskerin pseudouridine synthase 1)
- smad5 (SMAD family member 5)
- asb11 (ankyrin repeat and SOCS box containing 11)
- snu13b (SNU13 homolog, small nuclear ribonucleoprotein b (U4/U6.U5))
- tdgf1 (teratocarcinoma-derived growth factor 1)
- sparc (secreted protein, acidic, cysteine-rich (osteonectin))
- tbxta (T-box transcription factor Ta)
- etv4 (ETS variant transcription factor 4)
- tp53 (tumor protein p53)
- egf (epidermal growth factor)
- ruvbl1 (RuvB-like AAA ATPase 1)
- rasl11b (RAS-like, family 11, member B)
- ncaph (non-SMC condensin I complex, subunit H)
- vox (ventral homeobox)
- ctcf (CCCTC-binding factor (zinc finger protein))
- pcna (proliferating cell nuclear antigen)
- eif4ebp3l (eukaryotic translation initiation factor 4E binding protein 3, like)
- igfbp3 (insulin like growth factor binding protein 3)
- apela (apelin receptor early endogenous ligand)
- stm (starmaker)
- gdf9 (growth differentiation factor 9)
- slc43a1a (solute carrier family 43 member 1a)
- entpd5a (ectonucleoside triphosphate diphosphohydrolase 5a)
- chd7 (chromodomain helicase DNA binding protein 7)
- sox19a (SRY-box transcription factor 19a)
- unga (uracil DNA glycosylase a)
- shhb (sonic hedgehog signaling molecule b)
- uhrf1 (ubiquitin-like with PHD and ring finger domains 1)
- nanog (nanog homeobox)
- dvl2 (dishevelled segment polarity protein 2)
- vrtn (vertebrae development associated)
- aurka (aurora kinase A)
- bmp3 (bone morphogenetic protein 3)
- gja9b (gap junction protein alpha 9b)
- vgll4l (vestigial like 4 like)
- rac1a (Rac family small GTPase 1a)
- snai1a (snail family zinc finger 1a)
- ccnd1 (cyclin D1)
- gdf3 (growth differentiation factor 3)
- tbx16 (T-box transcription factor 16)
- gna13b (G protein subunit alpha 13b)
- leo1 (LEO1 component of Paf1/RNA polymerase II complex)
- prim1 (DNA primase subunit 1)
- hcfc1a (host cell factor C1a)
- id1 (inhibitor of DNA binding 1, HLH protein)
- ccne1 (cyclin E1)
- cdc25b (cell division cycle 25B)
- mych (myelocytomatosis oncogene homolog)
- esco2 (establishment of sister chromatid cohesion N-acetyltransferase 2)
- ddx39ab (DExD-box helicase 39Ab)
- prps1a (phosphoribosyl pyrophosphate synthetase 1A)
- smyd5 (SMYD family member 5)
- sall4 (spalt-like transcription factor 4)
- mapk14a (mitogen-activated protein kinase 14a)
- snw1 (SNW domain containing 1)
- ddx27 (DEAD-box helicase 27)

Gene set: positive regulation of apoptotic process (GO:0043065)
